Organism: Homo sapiens
Source: Gene Ontology annotations
Aspect: biological process
Evidence codes: ISS sequence or structural similarity

Genes annotated directly (1):
- HSPA8 (heat shock protein family A (Hsp70) member 8): involved in, ISS

GO term: chaperone-mediated autophagy translocation complex disassembly
The disaggregation of a chaperone-mediated autophagy translocation complex into its constituent components.
Identifier: GO:1904764
Synonyms: CMA translocation complex disassembly
Parent terms: is a protein-containing complex disassembly
